PMC7005888-41598 2020 58845 MOESM2 ESM.xlsx-Downregulating insulin-SREBF1 SREBF1
Homo sapiens, Enrichr library Rummagene transcription factors

Study: PMC7005888
Set type: gene sets mined from supplementary tables of open-access papers
Resource: https://rummagene.com/

Genes (51):
ABCC8 ACVR1C ADRA2A BMP8A BMP8B CHGA CRHR2 DRD2 ENY2 FAM3D FKBP1B GHR GHRL GHSR HADH HDAC1 HMGCR IGF1 INHBB IRS1 KCNB1 KCNJ11 KCNQ1 MAP4K4 MIDN
MTNR1A MTNR1B NDUFAF2 NOS1 NPFF PDE1C PDE3B PDE4C PDE8B PFKL PIM3 PPP3CA PRKN PSMD9 PTGER3 PTPN11 REST RPTOR SFRP1 SIRT4 SLC25A19 STXBP5L SYTL4 UCP2 UTS2
VSNL1
